Gene set: MIR4435-2HG
Species: Homo sapiens
Database: Enrichr library lncHUB lncRNA Co-Expression
Set type: genes whose expression correlates most with the named gene across public RNA-seq samples
Resource: https://amp.pharm.mssm.edu/lnchub/

Genes (100):
- MRPL52 (mitochondrial ribosomal protein L52)
- VAMP5 (vesicle associated membrane protein 5)
- PCGF1 (polycomb group ring finger 1)
- FAM50A (family with sequence similarity 50 member A)
- PPP1R18 (protein phosphatase 1 regulatory subunit 18)
- NOP10 (NOP10 ribonucleoprotein)
- RBX1 (ring-box 1)
- BMP1 (bone morphogenetic protein 1)
- CARD19 (caspase recruitment domain family member 19)
- SLC16A3 (solute carrier family 16 member 3)
- PLK3 (polo like kinase 3)
- SPHK1 (sphingosine kinase 1)
- POLE4 (DNA polymerase epsilon 4, accessory subunit)
- SCNM1 (sodium channel modifier 1)
- IAH1 (isoamyl acetate hydrolyzing esterase 1 (putative))
- DRAP1 (DR1 associated protein 1)
- RAB32 (RAB32, member RAS oncogene family)
- MED8 (mediator complex subunit 8)
- LY96 (lymphocyte antigen 96)
- TRNAU1AP (tRNA selenocysteine 1 associated protein 1)
- VKORC1 (vitamin K epoxide reductase complex subunit 1)
- TGFB1 (transforming growth factor beta 1)
- RAB13 (RAB13, member RAS oncogene family)
- P3H1 (prolyl 3-hydroxylase 1)
- COLGALT1 (collagen beta(1-O)galactosyltransferase 1)
- MCUB (mitochondrial calcium uniporter dominant negative subunit beta)
- TMSB10 (thymosin beta 10)
- C1QTNF6 (C1q and TNF related 6)
- COPZ2 (coat protein complex I subunit zeta 2)
- TUBB6 (tubulin beta 6 class V)
- C8orf58 (chromosome 8 open reading frame 58)
- RHOC (ras homolog family member C)
- GSTO1 (glutathione S-transferase omega 1)
- UBE2F (ubiquitin conjugating enzyme E2 F (putative))
- GUK1 (guanylate kinase 1)
- TWF2 (twinfilin actin binding protein 2)
- MCTS1 (MCTS1 re-initiation and release factor)
- RNF181 (ring finger protein 181)
- CKLF (chemokine like factor)
- BCL7C (BAF chromatin remodeling complex subunit BCL7C)
- GPX8 (glutathione peroxidase 8 (putative))
- TMEM208 (transmembrane protein 208)
- SMIM12 (small integral membrane protein 12)
- UBXN11 (UBX domain protein 11)
- GNGT2 (G protein subunit gamma transducin 2)
- AP2S1 (adaptor related protein complex 2 subunit sigma 1)
- ATOX1 (antioxidant 1 copper chaperone)
- CMTM3 (CKLF like MARVEL transmembrane domain containing 3)
- LGALS1 (galectin 1)
- PSMG3 (proteasome assembly chaperone 3)
- CAVIN3 (caveolae associated protein 3)
- GEMIN7 (gem nuclear organelle associated protein 7)
- EMP3 (epithelial membrane protein 3 (MAM blood group))
- LDLRAD2 (low density lipoprotein receptor class A domain containing 2)
- NNMT (nicotinamide N-methyltransferase)
- BUD31 (BUD31 spliceosome associated protein)
- SLA2 (Src like adaptor 2)
- CASP4 (caspase 4)
- CAPN12 (calpain 12)
- JOSD2 (Josephin domain containing 2)
- MRPL17 (mitochondrial ribosomal protein L17)
- STX8 (syntaxin 8)
- NAA10 (N-alpha-acetyltransferase 10, NatA catalytic subunit)
- ANXA2 (annexin A2)
- DUSP23 (dual specificity phosphatase 23)
- ADAP2 (ArfGAP with dual PH domains 2)
- PLAUR (plasminogen activator, urokinase receptor)
- LSM10 (LSM10, U7 small nuclear RNA associated)
- BACC1 (BPTF associated chromatin complex component 1)
- CTHRC1 (collagen triple helix repeat containing 1)
- CARD16 (caspase recruitment domain family member 16)
- STX4 (syntaxin 4)
- BEST1 (bestrophin 1)
- INAFM1 (InaF motif containing 1)
- S100A10 (S100 calcium binding protein A10)
- SH3BGRL3 (SH3 domain binding glutamate rich protein like 3)
- CKLF-CMTM1 (CKLF-CMTM1 readthrough)
- FAP (fibroblast activation protein alpha)
- MSANTD3 (Myb/SANT DNA binding domain containing 3)
- TYROBP (transmembrane immune signaling adaptor TYROBP)
- TNFRSF12A (TNF receptor superfamily member 12A)
- RPA3 (replication protein A3)
- TIMP1 (TIMP metallopeptidase inhibitor 1)
- TSLIG1 (tRNA splicing ligase complex subunit 1)
- RPL26L1 (ribosomal protein L26 like 1)
- RCN3 (reticulocalbin 3)
- CD58 (CD58 molecule)
- DTYMK (deoxythymidylate kinase)
- RNF149 (ring finger protein 149)
- IKBIP (IKBKB interacting protein)
- BATF3 (basic leucine zipper ATF-like transcription factor 3)
- COA8 (cytochrome c oxidase assembly factor 8)
- TMEM255B (transmembrane protein 255B)
- IL15RA (interleukin 15 receptor subunit alpha)
- ZNF593 (zinc finger protein 593)
- PPP1R14B (protein phosphatase 1 regulatory inhibitor subunit 14B)
- IFT25 (intraflagellar transport 25)
- NFKBIE (NFKB inhibitor epsilon)
- ACOT9 (acyl-CoA thioesterase 9)
- TICAM2 (TIR domain containing adaptor molecule 2)
